regulation of activin receptor signaling pathway
Mus musculus, miEAA, miRPathDB GO Biological process mature

microRNAs (2):
mmu-miR-133a-3p mmu-miR-133b-3p
